Set: Mammary-vascular associated smooth muscle cell
Species: Homo sapiens
Database: Harmonizome dataset Tabula Sapiens Gene-Cell Associations
Description: vascular associated smooth muscle cell from mammary associated with CL_0000359 (Tabula Sapiens)
Set type: cell type
Association: gene-cell type associations by differential expression of gene across cell types
Measurement: gene expression by RNA-seq

Genes (100):
- PI15 (peptidase inhibitor 15)
- IL24 (interleukin 24)
- GPAT2 (glycerol-3-phosphate acyltransferase 2, mitochondrial)
- RGS6 (regulator of G protein signaling 6)
- GABRD (gamma-aminobutyric acid type A receptor subunit delta)
- SYNM (synemin)
- ARTN (artemin)
- SRL (sarcalumenin)
- LRRC10B (leucine rich repeat containing 10B)
- HES4 (hes family bHLH transcription factor 4)
- KCNE4 (potassium voltage-gated channel subfamily E regulatory subunit 4)
- NEU4 (neuraminidase 4)
- ADRA2A (adrenoceptor alpha 2A)
- AMIGO2 (adhesion molecule with Ig like domain 2)
- YBX3 (Y-box binding protein 3)
- APOLD1 (apolipoprotein L domain containing 1)
- AKAP12 (A-kinase anchoring protein 12)
- ADAMTS4 (ADAM metallopeptidase with thrombospondin type 1 motif 4)
- UCN (urocortin)
- WFDC1 (WAP four-disulfide core domain 1)
- PDE1A (phosphodiesterase 1A)
- SSTR2 (somatostatin receptor 2)
- ADAMTS9 (ADAM metallopeptidase with thrombospondin type 1 motif 9)
- ADAMTS1 (ADAM metallopeptidase with thrombospondin type 1 motif 1)
- MT1A (metallothionein 1A)
- TPM2 (tropomyosin 2)
- BRSK2 (BR serine/threonine kinase 2)
- GJA4 (gap junction protein alpha 4)
- SLC25A4 (solute carrier family 25 member 4)
- MYOM2 (myomesin 2)
- NGF (nerve growth factor)
- TMOD1 (tropomodulin 1)
- DACT3 (dishevelled binding antagonist of beta catenin 3)
- ISG15 (ISG15 ubiquitin like modifier)
- RPRM (reprimo, TP53 dependent G2 arrest mediator homolog)
- SV2C (synaptic vesicle glycoprotein 2C)
- RBM24 (RNA binding motif protein 24)
- PRPS2 (phosphoribosyl pyrophosphate synthetase 2)
- PERM1 (PPARGC1 and ESRR induced regulator, muscle 1)
- PGAP1 (post-GPI attachment to proteins inositol deacylase 1)
- CALCA (calcitonin related polypeptide alpha)
- TPM1 (tropomyosin 1)
- RNF152 (ring finger protein 152)
- HACD1 (3-hydroxyacyl-CoA dehydratase 1)
- ALPK3 (alpha kinase 3)
- ABCA3 (ATP binding cassette subfamily A member 3)
- MYH11 (myosin heavy chain 11)
- COXFA4L2 (cytochrome c oxidase hypoxia associated subunit FA4L2)
- ANKRD37 (ankyrin repeat domain 37)
- PTP4A3 (protein tyrosine phosphatase 4A3)
- USP2 (ubiquitin specific peptidase 2)
- SYNPO2L (synaptopodin 2 like)
- CACNB2 (calcium voltage-gated channel auxiliary subunit beta 2)
- HMX3 (H6 family homeobox 3)
- C2CD4A (C2 calcium dependent domain containing 4A)
- RAB20 (RAB20, member RAS oncogene family)
- MYOM1 (myomesin 1)
- PCSK1 (proprotein convertase subtilisin/kexin type 1)
- MT2A (metallothionein 2A)
- FBXL13 (F-box and leucine rich repeat protein 13)
- ZFHX3 (zinc finger homeobox 3)
- SORBS1 (sorbin and SH3 domain containing 1)
- AMY2B (amylase alpha 2B)
- LURAP1 (leucine rich adaptor protein 1)
- KLHL23 (kelch like family member 23)
- EEF1A2 (eukaryotic translation elongation factor 1 alpha 2)
- MICAL2 (microtubule associated monooxygenase, calponin and LIM domain containing 2)
- BNIP3L (BCL2 interacting protein 3 like)
- ASB2 (ankyrin repeat and SOCS box containing 2)
- MLLT11 (MLLT11 transcription factor 7 cofactor)
- LIF (LIF interleukin 6 family cytokine)
- ACTA2 (actin alpha 2, smooth muscle)
- CSTB (cystatin B)
- GHRL (ghrelin and obestatin prepropeptide)
- CMSS1 (cms1 ribosomal small subunit homolog)
- CRYAB (crystallin alpha B)
- CDH6 (cadherin 6)
- MYL4 (myosin light chain 4)
- GATM (glycine amidinotransferase)
- TAGLN (transgelin)
- ACTN2 (actinin alpha 2)
- HILPDA (hypoxia inducible lipid droplet associated)
- TCAP (titin-cap)
- AK4 (adenylate kinase 4)
- POPDC1 (popeye domain cAMP effector 1)
- ATP1B2 (ATPase Na+/K+ transporting subunit beta 2)
- LAPTM4B (lysosomal protein transmembrane 4 beta)
- PGAM2 (phosphoglycerate mutase 2)
- BAMBI (BMP and activin membrane bound inhibitor)
- LDB3 (LIM domain binding 3)
- FILIP1 (filamin A interacting protein 1)
- TXNDC5 (thioredoxin domain containing 5)
- PLN (phospholamban)
- PBLD (phenazine biosynthesis like protein domain containing)
- CSRP1 (cysteine and glycine rich protein 1)
- ALDH1B1 (aldehyde dehydrogenase 1 family member B1)
- PLEKHO1 (pleckstrin homology domain containing O1)
- PPP1R12B (protein phosphatase 1 regulatory subunit 12B)
- SSBP3 (single stranded DNA binding protein 3)
- PTGIR (prostaglandin I2 receptor)
